# IKK complex recruitment mediated by RIP1

Organism: Homo sapiens
Source: Enrichr library BioPlanet 2019
Set type: genes taking part in a curated pathway
Resource: https://tripod.nih.gov/bioplanet/

Genes (10):
RIPK1, IKBKB, TLR4, LY96, CHUK, IKBKG, TLR3, TICAM2, CD14, TICAM1
